Senior-Loken syndrome 9
Rattus norvegicus, Alliance of Genome Resources disease annotations

A Senior-Loken syndrome characterized by early-onset nephronophthisis and pigmentary retinopathy that has material basis in homozygous or compound heterozygous mutation in the TRAF3IP1 gene on chromosome 2q37.

Identifier: DOID:0061283
Synonyms: SLSN9; TRAF3IP1-RELATED CONDITION; TRAF3IP1-RELATED DISORDERS
Parent terms: is a Senior-Loken syndrome
Evidence codes: IEA electronic annotation

Associated genes (1):
- Ift54 (intraflagellar transport 54): implicated via orthology, IEA based on IFT54 (Hsa)
